Organism: Candida parapsilosis CDC317
Source: Gene Ontology annotations
Aspect: molecular function
Evidence codes: IEA electronic annotation

Genes annotated directly (1):
- CPAR2_303810: enables, IEA

GO term: electron-transferring-flavoprotein dehydrogenase activity
Catalysis of the reaction: a ubiquinone + reduced [electron-transfer flavoprotein] = a ubiquinol + H+ + oxidized [electron-transfer flavoprotein].
Identifier: GO:0004174
Parent terms: is a electron transfer activity; is a oxidoreductase activity, acting on the CH-NH group of donors, quinone or similar compound as acceptor
